# PMC10870057__F2

Organism: Homo sapiens
Source: Harmonizome dataset PFOCR Pathway Figure Associations 2024
Set type: pathway
Association: protein-pathway associations extracted from figures in published literature
Measurement: association by literature curation

Molecular regulatory mechanisms of dormant PGCCs (Pathway Figure Optical Character Recognition, )

Genes (10):
AURKA, CDC42, RGS2, NR2F1, CDC25C, ATR, SOX2, AURKB, MYC, CDH1

Study: PMC10870057
Link: https://pfocr.wikipathways.org/figures/PMC10870057__F2.html
